Gene list: PMC4566117 F4
Species: Homo sapiens
Database: Enrichr library PFOCR Pathways 2023
Study: PMC4566117
Set type: genes read from a pathway figure of a published paper
Resource: https://pfocr.wikipathways.org/

Genes (10):
ABCA3, CEBPA, FOXA2, NKX2-1, PC, PCX, SFTPB, SFTPC, SFTPD, SLC34A2
